Organism: Homo sapiens
Source: Enrichr library Rummagene transcription factors
Set type: gene sets mined from supplementary tables of open-access papers
Resource: https://rummagene.com/

Genes (593):
A2M, AAK1, ABCB6, ABCC3, ABCF1, ABLIM1, ACD, ACY1, ADA, ADAP2, ADARB1, ADGRG1, ADM, ADNP, AEBP1, AGXT, AHSG, AKR1B1, AKR7A2, AKR7A3, AKR7L, ALDH2, ALG3, AMPD2, AMT,
ANGPTL2, AOPEP, AP1G2, APEH, APOC1, APOC2, APOE, APRT, AR, ARHGDIA, ARL2, ARL4D, ARPC1B, ATG2A, ATP5F1D, ATP6V0B, AURKB, AXIN2, B4GALT3, BASP1, BCAT2, BEST1, BID, BLVRB, BMERB1,
BST2, C1QB, C1R, C2, CA9, CACNA1A, CACNB3, CALHM6, CANT1, CAPG, CAPNS1, CBR3, CCK, CCL18, CCL3, CCL3L1, CCL3L3, CCL5, CCN1, CCN2, CCN5, CCND1, CCND3, CD14, CD151,
CD2BP2, CD3D, CD68, CD99, CDC25B, CDC42EP1, CDCA3, CDK2AP2, CDK5RAP3, CDKN1A, CDKN1C, CEP41, CHCHD2, CHCHD2P9, CHI3L1, CHMP2A, CHST2, CKB, CLGN, CLPP, CNTROB, COASY, COL12A1, COL16A1, COL1A1,
COL5A1, COL5A3, COL6A1, COL6A2, COL9A2, COLGALT1, COPB2, CPXM2, CRABP2, CRACDL, CREB3L1, CRIP1, CRISPLD2, CST3, CSTA, CSTPP1, CTDSPL, CTHRC1, CTSA, CTSC, CTSH, CTSZ, CUL7, CUX1, CXCL1,
CXCL2, CXCL3, CYB561, CYP20A1, CYP27A1, DCHS1, DCTN1, DDIT4, DDR1, DDT, DDTL, DDX49, DDX56, DEF6, DEXI, DGCR2, DGKD, DHPS, DHRS3, DHRS4, DHRS4L1, DHRS4L2, DMTN, DNM1, DNPH1,
DOCK11, DPH1, DTD1, DUSP5, DVL2, E2F1, EBPL, ECM1, EDF1, EEF1D, EEF2, EFS, EHD1, EIF4A1, EIF4EBP1, EIF5A, EIF5AL1, EIF6, ELAC2, ELOA, ELOB, ELOF1, ELOVL1, ENC1, ENO1,
ENPP1, ERBB4, EXOC7, FAAP100, FADD, FADS2, FAHD2A, FAHD2B, FAM174C, FAM234A, FARSA, FCGR2A, FCGRT, FDXR, FHIP1B, FKBP11, FLNC, FLYWCH2, FOS, FOXD1, FOXM1, FSCN1, FTSJ3, GAREM2, GART,
GAS2, GDF3, GNA11, GPN1, GPSM1, GPSM3, GPX1, GPX3, GRINA, GRN, GSS, GSTM2, GTF2H4, GTF2H5, GTF3C1, H1-0, H2BC5, HCLS1, HIRIP3, HLA-DQB1, HLA-DQB2, HLA-DRB1, HLA-DRB3, HLA-DRB4, HLA-DRB5,
HMGA1, HMOX1, HOXB2, HPCAL1, HS6ST1, HSD17B10, ICA1, ID3, IER2, IER5, IFI27, IFI27L1, IFI27L2, IFI30, IFI35, IFITM1, IFITM3, IGF2, IGFBP1, IGFBP2, IGFBP3, IGLL1, IGLL5, IGSF8, IL23A,
IL2RB, IL2RG, IMPA2, INHBA, INTS11, INTS3, IPO4, IQCE, IRAK1, ISG15, ITGA5, ITGB5, ITPK1, ITPR3, JDP2, JPT1, JUNB, JUND, JUP, KBTBD11, KCNAB2, KCNH2, KIF1C, KIF22, KLHDC3,
KRT18, KRT8, KRTCAP2, L3MBTL4, LAGE3, LAPTM5, LEFTY2, LGALS1, LGALS3BP, LGMN, LIG4, LIN37, LMCD1, LOXL1, LOXL2, LPAR2, LRPAP1, LSM4, LSP1, LSS, LST1, LTBP2, LTBP4, LUM, LY6E,
LY86, LYZ, MAFB, MB, MDK, MEA1, MED12, MEOX1, MEST, MICAL2, MICOS10-NBL1, MINK1, MMP2, MMP9, MOGS, MON1B, MPZL1, MRC2, MRPL14, MRPL24, MRPL4, MRPL43, MRPL57, MRPS12, MRPS16,
MRPS2, MRPS26, MRPS6, MSRB2, MST1, MST1L, MT1X, MT2A, MTR, MUC1, MYB, MYL1, MYL6, MYO10, NAA10, NASP, NAXE, NBL1, NCKAP1L, NCLN, NCOR2, NDRG1, NDRG2, NDUFAF8, NDUFB11,
NDUFV1, NFATC1, NFATC4, NFIX, NFKB2, NHERF1, NHSL3, NINJ1, NLGN2, NMB, NME1, NME4, NNMT, NOB1, NOC2L, NOTCH3, NOVA1, NQO1, NR4A1, NRP2, NT5DC2, NXN, OGN, OLFML2B, P3H1,
P3H4, P4HB, PCOLCE, PDIA4, PDLIM4, PEG3, PELP1, PER1, PFKFB3, PFKP, PGD, PHF1, PHLDA1, PHYH, PI4KB, PIGT, PIK3CD, PKIG, PLA2G2A, PLAT, PLAU, PLAUR, PLCH1, PLOD1, PLTP,
PLXNA3, PMEPA1, PNMA8A, POLD4, POLE4, POLR2A, POLR2L, PPM1F, PPOX, PPP6R1, PRCC, PRDX2, PRDX5, PRKCB, PRL, PRMT2, PRSS1, PRSS2, PRSS3, PRSS3P2, PSMA7, PSMB3, PSMC5, PSMD13, PSMF1,
PSRC1, PTOV1, PTPN6, PTPRB, PTPRF, PYCR1, PYGO2, RAB11FIP3, RAB11FIP5, RAB20, RAB24, RAC2, RAD23A, RARRES2, RASSF4, RBCK1, RBM10, RBP4, RBPMS2, RER1, RGL2, RHOC, RIPOR2, RNASEH2C, RNF31,
ROS1, RPL13, RPL27A, RPL28, RPL36, RPS13, RPS15, RPS19, RPS5, RPS9, RRP9, RXRA, S100A13, SAPCD1, SDC1, SDHC, SDS, SELPLG, SERPINF1, SERPINH1, SF3B5, SFTPB, SH2B3, SH3BGRL3, SHKBP1,
SHMT2, SIN3B, SIRAL1, SLC10A3, SLC13A5, SLC16A3, SLC1A5, SLC25A22, SLC25A39, SLC29A1, SLC2A1, SLC35B2, SLC4A2, SLC75A1, SLC7A5, SMARCD2, SMARCD3, SMO, SMPD1, SMYD5, SNRPA, SOCS3, SOX13, SOX4, SPACDR,
SPG7, SPINT1, SPINT2, SPOUT1, SRPX2, SSBP4, SSNA1, ST6GAL1, STAT4, STAT5A, STEAP3, STOML2, STX5, SUGP2, SULT1A1, SULT1A2, SULT1A3, SULT1A4, SUV39H1, SYK, SYNGR2, SYNPO, SYT6, TACC3, TAGLN2,
TALDO1, TAPBP, TARBP2, TAX1BP3, TBX3, TBXAS1, TCIRG1, TCN2, TFAP2B, TFDP1, TFDP3, TGIF2, THBS3, THY1, TIMM8B, TIMP1, TIMP2, TIPE1, TMEM115, TMEM130, TMEM158, TMEM184B, TMEM259, TMEM42, TMEM51,
TMPRSS13, TMSB10, TNFRSF1B, TOM1L2, TOMM34, TPM2, TPSAB1, TPSB2, TRA, TRAC, TRAPPC1, TRAPPC5, TSC22D3, TSFM, TSPOAP1, TTYH3, TWIST1, TXN2, TXNDC17, UCP2, UGT2B10, UGT2B11, UGT2B15, UGT2B17, UGT2B28,
UGT2B4, UGT2B7, UNC13B, UQCR11, USE1, VAMP8, VARS1, VPS4A, VWF, WARS1, WDR45, WDR54, YARS1, YJU2B, ZDHHC9, ZNF358, ZNF385C, ZNHIT1

Set: PMC2820592-NIHMS144142-supplement-8.xls-LMS SAM 3-GENES HIGHLY EXPRESSED IN GROUP III LMS TP63
Study: PMC2820592
